Organism: Homo sapiens
Source: miEAA, NPInter precursor

microRNAs (5):
- hsa-mir-181d
- hsa-mir-107
- hsa-mir-148a
- hsa-mir-148b
- hsa-mir-6838

microRNA set: NONHSAG001038
